Organism: Homo sapiens
Source: Harmonizome dataset Sanger Dependency Map Cancer Cell Line Proteomics
Set type: cell line
Association: gene-cell line associations by differential expression of genes across cell lines
Measurement: protein expression by mass spectrometry

Higher abundance (100):
- AARS2 (alanyl-tRNA synthetase 2, mitochondrial)
- AMACR (alpha-methylacyl-CoA racemase)
- B3GAT3 (beta-1,3-glucuronyltransferase 3)
- BRI3BP (BRI3 binding protein)
- CASZ1 (castor zinc finger 1)
- CBX8 (chromobox 8)
- CCDC167 (coiled-coil domain containing 167)
- CHD6 (chromodomain helicase DNA binding protein 6)
- CHERP (calcium homeostasis endoplasmic reticulum protein)
- CISD1 (CDGSH iron sulfur domain 1)
- CLIP2 (CAP-Gly domain containing linker protein 2)
- CMAS (cytidine monophosphate N-acetylneuraminic acid synthetase)
- CNPY3 (canopy FGF signaling regulator 3)
- COA3 (cytochrome c oxidase assembly factor 3)
- CPSF2 (cleavage and polyadenylation specific factor 2)
- CRYBG3 (crystallin beta-gamma domain containing 3)
- DAP3 (death associated protein 3)
- DAPK1 (death associated protein kinase 1)
- DNMT3A (DNA methyltransferase 3 alpha)
- ENGASE (endo-beta-N-acetylglucosaminidase)
- EPHX1 (epoxide hydrolase 1)
- EPS8 (EGFR pathway substrate 8, signaling adaptor)
- FAM186A (family with sequence similarity 186 member A)
- FAM193B (family with sequence similarity 193 member B)
- GCA (grancalcin)
- GCG (glucagon)
- GLYR1 (glyoxylate reductase 1 homolog)
- GNA13 (G protein subunit alpha 13)
- GOLM1 (golgi membrane protein 1)
- GSK3A (glycogen synthase kinase 3 alpha)
- GSR (glutathione-disulfide reductase)
- HINT2 (histidine triad nucleotide binding protein 2)
- HMGB3 (high mobility group box 3)
- HNRNPA3 (heterogeneous nuclear ribonucleoprotein A3)
- HNRNPDL (heterogeneous nuclear ribonucleoprotein D like)
- HNRNPL (heterogeneous nuclear ribonucleoprotein L)
- HOXA10 (homeobox A10)
- HP1BP3 (heterochromatin protein 1 binding protein 3)
- HSD3B1 (hydroxy-delta-5-steroid dehydrogenase, 3 beta- and steroid delta-isomerase 1)
- HSPD1 (heat shock protein family D (Hsp60) member 1)
- HTATIP2 (HIV-1 Tat interactive protein 2)
- IFRD1 (interferon related developmental regulator 1)
- IGFBP2 (insulin like growth factor binding protein 2)
- IGFBP3 (insulin like growth factor binding protein 3)
- IGFBP5 (insulin like growth factor binding protein 5)
- IGHVII-60-1 (immunoglobulin heavy variable (II)-60-1 (pseudogene))
- ISCA1 (iron-sulfur cluster assembly 1)
- ITPR2 (inositol 1,4,5-trisphosphate receptor type 2)
- KHDRBS1 (KH RNA binding domain containing, signal transduction associated 1)
- KRAS (KRas proto-oncogene, GTPase)
- L1CAM (L1 cell adhesion molecule)
- LOC105374084
- LOC105377427
- LOC440792
- MAFG (MAF bZIP transcription factor G)
- MARS2 (methionyl-tRNA synthetase 2, mitochondrial)
- MATR3 (matrin 3)
- MESTP4 (mesoderm specific transcript pseudogene 4)
- MKKS (MKKS centrosomal shuttling protein)
- MPC2 (mitochondrial pyruvate carrier 2)
- MRPS35 (mitochondrial ribosomal protein S35)
- MRPS7 (mitochondrial ribosomal protein S7)
- MT-ATP8 (mitochondrially encoded ATP synthase 8)
- MYEF2 (myelin expression factor 2)
- NDUFA6 (NADH:ubiquinone oxidoreductase subunit A6)
- NDUFB3 (NADH:ubiquinone oxidoreductase subunit B3)
- NDUFB9 (NADH:ubiquinone oxidoreductase subunit B9)
- NLN (neurolysin)
- NNT (nicotinamide nucleotide transhydrogenase)
- NSF (N-ethylmaleimide sensitive factor, vesicle fusing ATPase)
- NUCLEOLINP2 (nucleolin pseudogene 2)
- OR52N2 (olfactory receptor family 52 subfamily N member 2)
- PDK1 (pyruvate dehydrogenase kinase 1)
- PDZD11 (PDZ domain containing 11)
- PGAM5 (PGAM family member 5, mitochondrial serine/threonine protein phosphatase)
- PLCG1 (phospholipase C gamma 1)
- PLEKHA5 (pleckstrin homology domain containing A5)
- POSTN (periostin)
- RAB18 (RAB18, member RAS oncogene family)
- RAD21 (RAD21 cohesin complex component)
- RBM17 (RNA binding motif protein 17)
- RBM45 (RNA binding motif protein 45)
- RBMX (RNA binding motif protein X-linked)
- RING1 (ring finger protein 1)
- RNGTT (RNA guanylyltransferase and 5'-phosphatase)
- SAFB2 (scaffold attachment factor B2)
- SERPINI1 (serpin family I member 1)
- SFPQ (splicing factor proline and glutamine rich)
- SLC12A7 (solute carrier family 12 member 7)
- SLC35B2 (solute carrier family 35 member B2)
- SMARCC2 (SWI/SNF related BAF chromatin remodeling complex subunit C2)
- SMIM20 (small integral membrane protein 20)
- SOAT1 (sterol O-acyltransferase 1)
- SRXN1 (sulfiredoxin 1)
- TMCC3 (transmembrane and coiled-coil domain family 3)
- TYW1 (tRNA-yW synthesizing protein 1 homolog)
- U2SURP (U2 snRNP associated SURP domain containing)
- UBN2 (ubinuclein 2)
- VDAC3 (voltage dependent anion channel 3)
- ZBTB18 (zinc finger and BTB domain containing 18)

Lower abundance (99):
- ACTBL2 (actin beta like 2)
- ACTR10 (actin related protein 10)
- ADRM1 (ADRM1 26S proteasome ubiquitin receptor)
- AGRN (agrin)
- ANKRD54 (ankyrin repeat domain 54)
- AP1G2 (adaptor related protein complex 1 subunit gamma 2)
- AP2A1 (adaptor related protein complex 2 subunit alpha 1)
- APEH (acylaminoacyl-peptide hydrolase)
- ATPAF2 (ATP synthase mitochondrial F1 complex assembly factor 2)
- BCOR (BCL6 corepressor)
- BICC1 (BicC family RNA binding protein 1)
- CAST (calpastatin)
- CCDC22 (CCC complex scaffolding subunit CCDC22)
- CD109 (CD109 molecule)
- CD44 (CD44 molecule (IN blood group))
- COMT (catechol-O-methyltransferase)
- CSK (C-terminal Src kinase)
- CTSS (cathepsin S)
- CUL2 (cullin 2)
- DDX31 (DEAD-box helicase 31)
- DSN1 (DSN1 component of MIS12 kinetochore complex)
- EEFSEC (eukaryotic elongation factor, selenocysteine-tRNA specific)
- EFCAB5 (EF-hand calcium binding domain 5)
- EIF2AK4 (eukaryotic translation initiation factor 2 alpha kinase 4)
- EXT2 (exostosin glycosyltransferase 2)
- FAH (fumarylacetoacetate hydrolase)
- FAM117B (family with sequence similarity 117 member B)
- GALK2 (galactokinase 2)
- GMEB2 (glucocorticoid modulatory element binding protein 2)
- GPX4 (glutathione peroxidase 4)
- GTF2A2 (general transcription factor IIA subunit 2)
- HBS1L (HBS1 like translational GTPase)
- HDDC2 (HD domain containing 2)
- HMGA2 (high mobility group AT-hook 2)
- HMOX1 (heme oxygenase 1)
- IL6ST (interleukin 6 cytokine family signal transducer)
- JAK1 (Janus kinase 1)
- KRT33B (keratin 33B)
- LRRFIP1 (LRR binding FLII interacting protein 1)
- MAD1L1 (mitotic arrest deficient 1 like 1)
- MAP4 (microtubule associated protein 4)
- MAT2A (methionine adenosyltransferase 2A)
- MAT2B (methionine adenosyltransferase 2 non-catalytic beta subunit)
- MCDR3 (macular dystrophy, retinal 3)
- MDP1 (magnesium dependent phosphatase 1)
- MED14 (mediator complex subunit 14)
- MED21 (mediator complex subunit 21)
- MIR6812 (microRNA 6812)
- MUL1 (mitochondrial E3 ubiquitin protein ligase 1)
- NCAPD3 (non-SMC condensin II complex subunit D3)
- PAPOLA (poly(A) polymerase alpha)
- PGK2 (phosphoglycerate kinase 2)
- PGM3 (phosphoglucomutase 3)
- PM20D2 (peptidase M20 domain containing 2)
- PNPLA8 (patatin like domain 8, phospholipase A2)
- PPIL4 (peptidylprolyl isomerase like 4)
- PPT1 (palmitoyl-protein thioesterase 1)
- PRDM15 (PR/SET domain 15)
- PRKAR2A (protein kinase cAMP-dependent type II regulatory subunit alpha)
- PRMT1 (protein arginine methyltransferase 1)
- PROCR (protein C receptor)
- PRRC1 (proline rich coiled-coil 1)
- PRSS8 (serine protease 8)
- PSMC5 (proteasome 26S subunit, ATPase 5)
- PSMD3 (proteasome 26S subunit, non-ATPase 3)
- PSMD6 (proteasome 26S subunit, non-ATPase 6)
- PSMG1 (proteasome assembly chaperone 1)
- PTPRU (protein tyrosine phosphatase receptor type U)
- RABGEF1 (RAB guanine nucleotide exchange factor 1)
- RELA (RELA proto-oncogene, NF-kB subunit)
- RMND5A (required for meiotic nuclear division 5 homolog A)
- RNASEL (ribonuclease L)
- RNMT (RNA guanine-7 methyltransferase)
- S100A11 (S100 calcium binding protein A11)
- SCEL (sciellin)
- SCFD2 (sec1 family domain containing 2)
- SFT2D2 (SFT2 domain containing 2)
- SLC38A1 (solute carrier family 38 member 1)
- SLC9A6 (solute carrier family 9 member A6)
- SMARCA2 (SWI/SNF related BAF chromatin remodeling complex subunit ATPase 2)
- SNF8 (SNF8 subunit of ESCRT-II)
- SORL1 (sortilin related receptor 1)
- STEAP3 (STEAP3 metalloreductase)
- STRN (striatin)
- STX8 (syntaxin 8)
- SYNCRIP (synaptotagmin binding cytoplasmic RNA interacting protein)
- TMEM123 (transmembrane protein 123)
- TMEM160 (transmembrane protein 160)
- TMF1 (TATA element modulatory factor 1)
- TOMM70 (translocase of outer mitochondrial membrane 70)
- TOR1B (torsin family 1 member B)
- TPD52L2 (TPD52 like 2)
- TPM4 (tropomyosin 4)
- TRIM56 (tripartite motif containing 56)
- TUBGCP2 (tubulin gamma complex component 2)
- UBLCP1 (ubiquitin like domain containing CTD phosphatase 1)
- WDR4 (WDR4 tRNA N7-guanosine methyltransferase non-catalytic subunit)
- ZNF106 (zinc finger protein 106)
- ZNF598 (zinc finger protein 598, E3 ubiquitin ligase)

Gene list: UMC-11
cell line derived from Other Solid Cancers Tumour (Cell Model Passports, SIDM01183)
Link: https://cellmodelpassports.sanger.ac.uk/passports/SIDM01183
